Organism: Homo sapiens
Source: miEAA, NPInter mature

microRNAs (1):
hsa-miR-106a-3p

microRNA set: AC013268.5
